Organism: Homo sapiens
Source: miEAA, GO Annotations indirect mature

microRNAs (152):
hsa-miR-6831-5p hsa-miR-324-3p hsa-miR-3689b-3p hsa-miR-3941 hsa-miR-484 hsa-miR-329-3p hsa-miR-490-3p hsa-miR-432-5p hsa-miR-7152-5p hsa-let-7b-5p hsa-miR-221-5p hsa-miR-6845-3p hsa-miR-4436b-3p hsa-miR-7110-3p hsa-miR-3944-5p hsa-miR-6785-5p hsa-miR-24-3p hsa-miR-375-3p hsa-miR-3177-5p hsa-miR-127-5p hsa-miR-4727-5p hsa-miR-7-2-3p hsa-miR-6881-3p hsa-miR-5186 hsa-miR-6516-5p
hsa-miR-4284 hsa-miR-26b-5p hsa-miR-1343-3p hsa-miR-670-3p hsa-miR-6511a-5p hsa-miR-4706 hsa-miR-1913 hsa-miR-603 hsa-miR-4693-5p hsa-miR-1910-3p hsa-miR-6873-3p hsa-miR-7843-5p hsa-miR-6867-5p hsa-miR-6793-3p hsa-miR-744-5p hsa-miR-24-1-5p hsa-miR-7106-5p hsa-miR-210-3p hsa-miR-5699-5p hsa-miR-574-5p hsa-miR-362-3p hsa-miR-3166 hsa-miR-4711-3p hsa-miR-4749-5p hsa-miR-1237-3p
hsa-miR-455-3p hsa-let-7i-5p hsa-miR-124-3p hsa-miR-545-3p hsa-miR-6818-3p hsa-miR-3189-5p hsa-miR-6780a-5p hsa-miR-660-3p hsa-miR-5193 hsa-miR-591 hsa-miR-20a-5p hsa-miR-297 hsa-miR-143-5p hsa-miR-17-5p hsa-miR-6514-5p hsa-let-7d-5p hsa-let-7c-5p hsa-let-7e-5p hsa-miR-6749-3p hsa-miR-335-5p hsa-miR-2355-3p hsa-miR-3927-3p hsa-miR-3909 hsa-miR-4451 hsa-miR-6799-5p
hsa-miR-6883-5p hsa-miR-1286 hsa-miR-5001-3p hsa-miR-6811-5p hsa-miR-377-5p hsa-miR-3619-3p hsa-miR-4446-3p hsa-miR-1236-3p hsa-let-7f-5p hsa-miR-676-3p hsa-miR-8073 hsa-miR-3689c hsa-miR-933 hsa-miR-3155a hsa-miR-149-5p hsa-miR-6783-3p hsa-miR-4632-5p hsa-miR-223-5p hsa-miR-122-5p hsa-miR-1914-5p hsa-miR-6817-3p hsa-miR-626 hsa-miR-877-3p hsa-miR-1251-3p hsa-miR-767-5p
hsa-miR-6086 hsa-miR-4537 hsa-miR-3074-5p hsa-miR-6735-5p hsa-miR-3689a-3p hsa-miR-7851-3p hsa-miR-4802-5p hsa-miR-3912-5p hsa-miR-6876-3p hsa-miR-593-3p hsa-miR-504-3p hsa-miR-622 hsa-miR-4705 hsa-miR-8485 hsa-miR-4500 hsa-miR-6738-3p hsa-miR-8064 hsa-miR-6779-5p hsa-miR-4458 hsa-miR-4758-3p hsa-miR-3155b hsa-miR-18a-3p hsa-miR-6852-3p hsa-miR-5088-5p hsa-miR-6879-5p
hsa-miR-6792-3p hsa-let-7g-5p hsa-miR-1273h-5p hsa-miR-98-5p hsa-miR-7-1-3p hsa-miR-4728-5p hsa-let-7a-5p hsa-miR-136-5p hsa-miR-149-3p hsa-miR-4753-3p hsa-miR-4793-5p hsa-miR-6499-3p hsa-miR-3192-5p hsa-miR-4691-5p hsa-miR-30b-3p hsa-miR-9-5p hsa-miR-567 hsa-miR-3158-3p hsa-miR-548e-5p hsa-miR-511-3p hsa-miR-3130-3p hsa-miR-6721-5p hsa-miR-31-3p hsa-miR-6511b-5p hsa-miR-6895-3p
hsa-miR-4291 hsa-miR-1238-3p

microRNA set: GABA-ergic synapse (GO:0098982)
